Organism: Xenopus tropicalis
Source: Gene Ontology annotations
Aspect: molecular function
Evidence codes: IBA biological aspect of ancestor

Genes annotated directly (1):
- ggcx (gamma-glutamyl carboxylase): enables, IBA

Further genes annotated to more specific terms (90):
aadat, abat, agxt2, alas1, alas2, avd, avd.2, cblif, cdhr5, csad, cth, ddc, dhtkd1, egln1, egln2, egln3, etnppl, fasn, ftcd, ftcdnl1, gad1, gad1.2, gad2, gadl1, gc,
gcat, got1, gpt, gpt2, hacl1, hacl2, hdc, kyat1, kyat3, kynu, LOC100492280, LOC101733740, LOC101734514, LOC101734646, LOC105945914, mmut, mocos, mtarc1, mtarc1l, mtr, nfs1, oat, ogdh, ogdhl, ogfod1,
ogfod2, ogfod3, opn5, p3h1, p3h2, p3h3, p4ha1, p4ha2, p4ha3, p4htm, pdxdc1, plod1, plod2, plod3, plpbp, psat1, pygb, pygl, pygm, rbp1, rbp3, rbp4, sds, sgpl1, shmt1,
shmt2, slc19a1, sptlc1, sptlc2, sptlc3, srr, tat, tcn2, thnsl1, thnsl2, tkt, tktl2, tpk1, ttpa, vdr

GO term: vitamin binding
Binding to a vitamin, one of a number of unrelated organic substances that occur in many foods in small amounts and that are necessary in trace amounts for the normal metabolic functioning of the body.
Identifier: GO:0019842
Parent terms: is a small molecule binding
Child terms with annotated genes: vitamin D binding (2); folic acid binding (3); vitamin E binding (1); biotin binding (3); retinal binding (1); retinol binding (3); thiamine binding (1); thiamine pyrophosphate binding (7); phosphopantetheine binding (1); L-ascorbic acid binding (21); cobalamin binding (4); vitamin B6 binding (43)
